Curated Gene Ontology annotations of one organism
Evidence codes: ISS sequence or structural similarity

DNA geometric change (biological process, GO:0032392)
- N333_02933 (High mobility group protein B2): involved in, ISS
- N333_09327 (High mobility group protein B3): involved in, ISS
- N333_09605 (HMG box domain-containing protein): involved in, ISS

absorption of visible light (biological process, GO:0016038)
- N333_03907 (Rhodopsin): involved in, ISS

calcium-mediated signaling (biological process, GO:0019722)
- N333_10672 (G-protein coupled receptors family 1 profile domain-containing protein): involved in, ISS

chondrocyte development (biological process, GO:0002063)
- N333_02333 (receptor protein serine/threonine kinase): involved in, ISS

endochondral bone morphogenesis (biological process, GO:0060350)
- N333_00666 (Bone morphogenetic protein receptor type-2): involved in, ISS
- N333_02333: involved in, ISS

epithelial to mesenchymal transition involved in endocardial cushion formation (biological process, GO:0003198)
- N333_07289 (Ribosome receptor lysine/proline rich domain-containing protein): involved in, ISS

light absorption (biological process, GO:0016037)
- N333_03907: involved in, ISS

mRNA stabilization (biological process, GO:0048255)
- N333_09434 (Glucagon / GIP / secretin / VIP family domain-containing protein): involved in, ISS

mesenchyme migration (biological process, GO:0090131)
- N333_12208 (Actin, aortic smooth muscle): involved in, ISS

muscle cell proliferation (biological process, GO:0033002)
- N333_03365 (Growth/differentiation factor 8): involved in, ISS

negative regulation of chondrocyte proliferation (biological process, GO:1902731)
- N333_02333: involved in, ISS

negative regulation of myoblast proliferation (biological process, GO:2000818)
- N333_03365: involved in, ISS

negative regulation of satellite cell differentiation (biological process, GO:1902725)
- N333_05440 (Glypican-1): involved in, ISS
- N333_03365: involved in, ISS

negative regulation of skeletal muscle satellite cell proliferation (biological process, GO:1902723)
- N333_05440: involved in, ISS
- N333_03365: involved in, ISS

positive regulation of cartilage development (biological process, GO:0061036)
- N333_00666: involved in, ISS
- N333_02333: involved in, ISS

positive regulation of gene expression (biological process, GO:0010628)
- N333_12208: involved in, ISS (has input UniProtKB:E1C3A6)

positive regulation of skeletal muscle satellite cell differentiation (biological process, GO:1902726)
- N333_05440: involved in, ISS

positive regulation of skeletal muscle satellite cell proliferation (biological process, GO:1902724)
- N333_05440: involved in, ISS

prolactin secretion (biological process, GO:0070459)
- N333_09434: involved in, ISS

proteoglycan biosynthetic process (biological process, GO:0030166)
- N333_00666: involved in, ISS
- N333_02333: involved in, ISS

response to antibiotic (biological process, GO:0046677)
- N333_06148 (Histidine kinase/HSP90-like ATPase domain-containing protein): involved in, ISS

response to cold (biological process, GO:0009409)
- N333_09877 (60 kDa heat shock protein, mitochondrial): involved in, ISS
- N333_06148: involved in, ISS

response to dexamethasone (biological process, GO:0071548)
- N333_05574 (Solute carrier family 2, facilitated glucose transporter member 1): involved in, ISS (occurs in myoblast)

response to heat (biological process, GO:0009408)
- N333_06148: involved in, ISS

response to insulin (biological process, GO:0032868)
- N333_05574: involved in, ISS (occurs in myoblast)

response to light stimulus (biological process, GO:0009416)
- N333_03729 (Guanine nucleotide-binding protein G(T) subunit alpha-1): involved in, ISS (part of pinealocyte; part of pineal body)

response to lipopolysaccharide (biological process, GO:0032496)
- N333_04171 (Metallothionein): involved in, ISS

sarcomere organization (biological process, GO:0045214)
- N333_06075 (Alpha-actinin-1): involved in, ISS (occurs in skeletal muscle myoblast)

skeletal muscle fiber development (biological process, GO:0048741)
- N333_06075: involved in, ISS (occurs in skeletal muscle myoblast)

skeletal muscle satellite cell migration (biological process, GO:1902766)
- N333_03473 (Rho-related GTP-binding protein RhoC): involved in, ISS

wound healing, spreading of cells (biological process, GO:0044319)
- N333_03473: involved in, ISS

DNA binding, bending (molecular function, GO:0008301)
- N333_02933: enables, ISS
- N333_09327: enables, ISS
- N333_09605: enables, ISS

G protein-coupled receptor activity (molecular function, GO:0004930)
- N333_10672: enables, ISS

RNA polymerase II cis-regulatory region sequence-specific DNA binding (molecular function, GO:0000978)
- N333_05943 (Nuclear respiratory factor 1 NLS/DNA-binding dimerisation domain-containing protein): enables, ISS

all-trans-retinyl-ester hydrolase, 11-cis retinol forming activity (molecular function, GO:0052885)
- N333_07783 (Retinoid isomerohydrolase): enables, ISS

alpha-actinin binding (molecular function, GO:0051393)
- N333_06075: enables, ISS

bubble DNA binding (molecular function, GO:0000405)
- N333_09605: enables, ISS

calcium ion binding (molecular function, GO:0005509)
- N333_07162 (Troponin C, slow skeletal and cardiac muscles): enables, ISS

carbon monoxide binding (molecular function, GO:0070025)
- N333_01036 (Myoglobin): enables, ISS

cardiolipin binding (molecular function, GO:1901612)
- N333_07783: enables, ISS

four-way junction DNA binding (molecular function, GO:0000400)
- N333_02933: enables, ISS
- N333_09327: enables, ISS
- N333_09605: enables, ISS

oxygen binding (molecular function, GO:0019825)
- N333_01036: enables, ISS

peptide hormone binding (molecular function, GO:0017046)
- N333_10672: enables, ISS

phosphatidylcholine binding (molecular function, GO:0031210)
- N333_07783: enables, ISS

phosphatidylserine binding (molecular function, GO:0001786)
- N333_07783: enables, ISS

protein homodimerization activity (molecular function, GO:0042803)
- N333_05943: enables, ISS
- N333_06075: enables, ISS

supercoiled DNA binding (molecular function, GO:0097100)
- N333_09605: enables, ISS

transmembrane signaling receptor activity (molecular function, GO:0004888)
- N333_10672: enables, ISS

vinculin binding (molecular function, GO:0017166)
- N333_09949 (Paxillin): enables, ISS
- N333_06075: enables, ISS

zinc ion binding (molecular function, GO:0008270)
- N333_04171: enables, ISS

apical part of cell (cellular component, GO:0045177)
- N333_10806 (Alpha-1,4 glucan phosphorylase): located in, ISS (part of retinal ganglion cell)

axon (cellular component, GO:0030424)
- N333_08732 (Neuronal acetylcholine receptor subunit alpha-7): located in, ISS (part of midbrain; part of diencephalic nucleus; part of neuropil)

bicellular tight junction (cellular component, GO:0005923)
- N333_06075: located in, ISS

brush border (cellular component, GO:0005903)
- N333_08675 (Vinculin): located in, ISS

cell body (cellular component, GO:0044297)
- N333_12208: located in, ISS (part of mesenchymal stem cell)

cell leading edge (cellular component, GO:0031252)
- N333_04154 (Cysteine and glycine-rich protein 1): located in, ISS
- N333_06075: located in, ISS

cytoplasm (cellular component, GO:0005737)
- N333_08732: located in, ISS (part of midbrain; part of diencephalic nucleus; part of neuropil)
- N333_01036: located in, ISS (part of pigmented layer of retina; part of outer plexiform layer of retina; part of retinal ganglion cell; part of camera-type eye photoreceptor cell)
- N333_06148: located in, ISS
- N333_12208: located in, ISS (part of mesenchymal stem cell)
- N333_04154: located in, ISS
- N333_00492 (Aquaporin-5): located in, ISS (part of crypt of Lieberkuhn of jejunum)

dendrite (cellular component, GO:0030425)
- N333_08732: located in, ISS (part of midbrain; part of diencephalic nucleus; part of neuropil)

dense body (cellular component, GO:0097433)
- N333_06075: located in, ISS

extracellular region (cellular component, GO:0005576)
- N333_05612 (Thyroglobulin type-1 domain-containing protein): located in, ISS
- N333_07289: located in, ISS
- N333_03365: located in, ISS

filopodium (cellular component, GO:0030175)
- N333_12208: located in, ISS (part of mesenchymal stem cell)

focal adhesion (cellular component, GO:0005925)
- N333_04154: located in, ISS
- N333_09949: located in, ISS
- N333_06075: located in, ISS

inner dense plaque of desmosome (cellular component, GO:0090637)
- N333_08675: located in, ISS
- N333_06075: located in, ISS

lamellipodium (cellular component, GO:0030027)
- N333_12208: located in, ISS (part of mesenchymal stem cell)
- N333_06075: located in, ISS

lateral plasma membrane (cellular component, GO:0016328)
- N333_06075: located in, ISS

membrane (cellular component, GO:0016020)
- N333_03729: located in, ISS (part of pinealocyte; part of pineal body)
- N333_07783: located in, ISS

nucleus (cellular component, GO:0005634)
- N333_12076 (Actin-related protein 6): located in, ISS
- N333_05943: located in, ISS
- N333_06148: located in, ISS
- N333_03814 (Prospero domain-containing protein): located in, ISS

outer dense plaque of desmosome (cellular component, GO:0090636)
- N333_08675: located in, ISS
- N333_06075: located in, ISS

perikaryon (cellular component, GO:0043204)
- N333_08732: located in, ISS (part of midbrain; part of diencephalic nucleus; part of neuropil)

perinuclear region of cytoplasm (cellular component, GO:0048471)
- N333_10806: located in, ISS (part of inner nuclear layer of retina)
- N333_07289: located in, ISS

plasma membrane (cellular component, GO:0005886)
- N333_10512 (Protein kinase C alpha type): located in, ISS
- N333_10672: located in, ISS
- N333_08675: located in, ISS
- N333_09949: located in, ISS

sarcolemma (cellular component, GO:0042383)
- N333_06075: located in, ISS

secretory granule (cellular component, GO:0030141)
- N333_07289: located in, ISS

smooth muscle dense body (cellular component, GO:0030486)
- N333_06075: located in, ISS

stress fiber (cellular component, GO:0001725)
- N333_04154: located in, ISS
- N333_09949: located in, ISS
- N333_06075: located in, ISS

terminal web (cellular component, GO:1990357)
- N333_08675: located in, ISS
- N333_06075: located in, ISS

zonula adherens (cellular component, GO:0005915)
- N333_08675: located in, ISS
- N333_06075: located in, ISS

Organism: Nestor notabilis
